Organism: Homo sapiens
Source: Harmonizome dataset CCLE Cell Line Gene Expression Profiles
Set type: cell line
Association: gene-cell line associations by differential expression of gene across cell lines
Measurement: gene expression by microarray

High expression (503):
FLJ32955, OSTM1-AS1, ASCC1, THAP3, NRCAM, LYRM2, SNX3, TMEM266, HECW1, MMADHC, AFG1L, NRG4, FAM9C, ITSN1, FAAP20, DNAH10, DNM3, CDIN1, CTSK, HEXIM2, MGC45800, KAT6B, MAGI3, PRELID3B, CROCCP2,
LRRC28, FAM135A, ZC3H12B, PPP1R35, HGC6.3, LOC339593, P2RY12, KIF25-AS1, ZNF18, RTBDN, DDX43, DRC12, SAGE1, PRDM10-DT, SNX14, SFT2D3, NOS3, SNX7, PRSS12, LOC100507054, MRPL32, CCDC169, TMEM88, RAD54B, RORB,
DSC1, SLC45A1, HOATZ, SELE, DIAPH2, C5orf58, MAP2K4, SUGCT, DFFA, VMP1, COX7A2, PLPP7, LYPLA1, EIF4E3, SRD5A3, PEX14, CLDN10, TMC1, AKAP6, DNM3OS, FLJ41757, CEP104, LOC100505784, PBX3, UROS,
ZNF354C, CCDC106, STAU2, NR5A2, THOC5, ATP6V1E2, LOC339803, CCDC121, FAM171B, CLIP4, DNASE1L2, CIB2, HTR2A, PPP1R12A, ICMT-DT, GSX2, ANK2, FBXO6, MORN4, GLRB, AP4M1, LOC148413, LOC100507194, SPATA2L, TAFA2,
ECI1, NFU1, BUD31, ERBB4, RUFY3, LOC100506922, LOC100506098, ACOT7, LOC440173, ZNF503-AS1, ASNS, HOXA2, PARK7, PWAR5, WDR88, ACAD10, MIF4GD, SAMD11, PHF13, DLX2, TTC23, PRSS16, NPM3, SMC3, NDUFC1,
PLCXD1, SYNGR3, CRYZL1, PRR7, NIPSNAP1, SLC60A1, POLR1F, ZNF638, COLEC11, BTG4, LRRC23, LINC01816, ICAM5, DDX3Y, LINC00545, LOC730098, PRRT1, SOX2, PTPN5, DLX6, NCAM2, NUDT13, LOC100507564, SYN3, GAGE1,
MAGEA10, ATP5MF, EXOSC10, LOC100505942, UTF1, CFAP418, RNFT1, POPDC1-AS1, HOXB4, ANXA1, IK, GFOD3P, PDE6B, PRICKLE3, AARS1, MARCHF7, TUBD1, CYP2C8, DCLK1, ENO3, MRNIP, ACBD4, SMARCD3, LINC00467, MAML2,
EGR4, RSPH3, SYT5, LOC100506286, FBXO2, TMEM150A, LRWD1, HOXD4, RBL2, HEY1, CTCFL, MTO1, QNG1, HBQ1, ALDH1A1, NRG1, CTSS, GOT1, SNHG5, MIR1915HG, WDSUB1, C1QTNF7, RDH10, ICA1L, FHAD1,
MINDY1, NDUFB8, HOXB5, KREMEN2, FES, SIX3, SYCE3, TLR8-AS1, NUDCD2, KCNJ4, LYRM9, REEP2, EVC2, NIT1, SDHAF4, MID1, CUL7, DLD, MAGEA4, IQGAP1, SNCB, MTHFD2, TP53I13, TDRP, KLHL17,
DLX1, CUEDC2, AASDH, SPART, MMP11, CEP70, ARMC12, ASTN2, BBIP1, ARNT, OOEP, MFN2, EPRS1, ZNF831, SLC24A1, SAXO5, LOC151121, MPDZ, SLC35A1, NME4, SAMD8, HOXB7, HES7, COX20, MRPL15,
UBE4B, CSNK1A1, RGS5, DKKL1, DUSP13B, PEX10, KDM4A, DBP, NPFFR2, LARS1, WNT2, LCA5, CBS, AHI1-DT, TPT1, SIRT3, SPMIP2, HCG11, SMIM8, TMEM165, ROBO3, PANX3, NDUFA6, SCO1, PCCB,
AURKAIP1, PALM3, GRPEL2, PTHLH, CNTN1, SPESP1, CNPY1, LINC00184, MAP3K12, CCDC57, EGLN1, PIGC, CASP8AP2, TEX15, P2RY13, SLC25A35, NKAIN2, ITGAV, PIP5K1A, DARS1, HOXC6, ODAD4, MIR99AHG, DSCR8, POLR2B,
UBXN4, RERE, NDUFS2, HLCS, ABI2, DLX5, GCHFR, LOC728084, C6orf120, RWDD2A, PNLIPRP2, TCEAL7, AMN1, HGF, COMMD1, PACRG, SKAP1, ELFN1, ARHGEF25, CYP4A11, MET, CHD5, RAB3GAP1, KANK3, LOC100505851,
HSD17B14, CHRNA9, CHCHD5, CPT1C, SYCE1, GABRD, MPLKIP, DYNC2LI1, H6PD, HOXA4, WRAP73, NATD1, HEYL, MMRN1, ISYNA1, RND2, KLHL27, FOXP1, ACTR2, CA11, PCSK4, ADSS1, EPOR, HDAC9, MDN1,
PEX1, FLJ37035, BTBD8, GALNT11, CLPX, HOXD1, HSD17B1, POFUT3, SULT1A1, RNF135, PRDM16, SERHL2, RBMS3, PHF3, CPSF3, URB1-DT, RER1, CERS5, APLP1, RNF207, SMIM2-AS1, GRIA2, GNG3, ZFP69B, TIMCC,
KCTD18, CSMD1, GTF2F2, USP27X, ENKD1, OPRL1, ZNF786, CENPBD1P, CBX8, BTNL9, LOC100499194, FBXO16, DLG2, SLC17A7, PGBDF, DOCK1, DNAH14, MAPK9, PSMA2, DECR2, SLITRK3, RND3, SDHB, MLST8, PRDX3,
LOC100506797, NKX2-5, ZNF513, ESD, DCANP1, TIAM2, FTCD, SPATA6, STAM2, ZNF514, TMSB4Y, AKAP10, SMAP1, WDR13, SGCG, ELAPOR2, OTOGL, PDZD7, HOXC8, RARB, ABCA11P, GPR153, COA5, NKAP, LTK,
NOA1, FOXO3, PNPLA4, SMAD9, SFXN4, GAMT, SPAST, EXOC1, CYP26B1, NUDT17, CFAP107, PRRT2, CCNL2, NME3, CYS1, DYNC1I1, PDE5A, PHKB, BBLN, RARS2, FBXL15, ODAD1, MAPK11, PSMD14, RAC3,
TSNAXIP1, TBL1Y, GBX2, PTGDS, DSG1, LOC100506258, MAT2B, TLE6, RB1CC1, ZNF81, ACADSB, MYCBPAP, C2orf42, TMEM59L, NDUFS5, GNB1, PRPF40B, AGTRAP, SNCA, GSTO2, PGAP6, IWS1, ZNF624, RFPL1S, SDF4,
LRRC47, BOLA3-DT, INTS11, KIF1B, PLEKHG1, LRRIQ3, FBLL1, LOC100147773, MMP21, ADRA2C, CARNS1, TAF1B, ZNF503-AS2, SEMA3G, DNASE2, EGFLAM-AS2, SLC25A33, FUOM, PPP1R21, PPM1J, UPK1A, NIPA1, SRP72, BOLA1, HOXC9,
IGF1R, LOC100130700, RHBDD2

Low expression (194):
LOC100506548, LTO1, BRMS1, CLEC2L, EIF5, ACTN3, SLC24A2, CFAP161, ZNF619, KCNK3, MTERF1, CST8, DMRTA1, TMEM62, KRT27, TMOD4, CH25H, GMEB2, CPN2, FNDC8, WDR53, DPP7, DDA1, BRICD5, SREK1,
SLC6A18, DYSF, TMEM164, ALPK1, NAV2-AS4, ZNF350, C16orf78, ULBP1, MLLT1, RASGRF1, LUZP2, HYAL3, ITGA9, SUSD1, MED10, RIPPLY3, REG3A, ARL10, AREL1, LOC100507165, BAG5, NXT1, CAPN9, ICE1, TFDP3,
ZMIZ2, CYP1B1-AS1, KRTAP9-4, PABPC4L, SUSD6, NUP210P1, CORO6, AGBL3, TAS2R16, ZNF197, S100A16, LOC339807, ABCC6, TXNIP, MBD2, OR7C2, ZNF142, C1QTNF9, SHH, KRT77, CBLN4, CLIC6, ABHD4, SLC25A47, DROSHA,
ABCA4, CALML5, SLC2A1, LOC100422737, CHRDL2, OTULIN, AR, PLA2G2E, BDH1, HAAO, FMN1, OSR1, SPP2, EIF1AD, TRAPPC13, SPACDR, ZSCAN16, CCDC85A, LIPI, MRPL11, ZHX2, ELAPOR1, SMARCA2, ARF6, G6PC1,
TFRC, PSG9, RELT, ZSCAN22, MAP3K1, MAOB, WDR20, FERMT3, BPIFC, SLC15A1, LINC02880, INSL6, RAD1, ACTL9, PCP4L1, SMIM5, HTR4, IGHMBP2, CLDN17, ZNF574, CENPK, TMEM216, PDE6C, JAM2, TRMT6,
IL17A, ZNF622, DAAM2, CSRP1, CCL2, MAGI2-AS3, SVOP, MAL, RNF175, NCBP3, GLMP, ZBTB2, TACC2, ZNF565, UQCC3, SH3BP2, LINC01550, ACOXL, GRIK1-AS1, FAM110D, SLA, RYR1, P4HTM, BPESC1, ITGA11,
PPP3CA-DT, ILDR1, SLC25A48, OR5K1, CHADL, LGALS8, BDKRB1, SMARCA4, COL5A3, ADHFE1, CCL8, C4orf33, INPP1, SLC17A1, ZNF561, MARCO, LINC00612, AGFG2, ABHD5, CASP8, EHD1, C6orf118, DAP, ENPP3, ERBIN,
ATP1B4, AMER3, ANKRD37, ZZZ3, C5orf46, PM20D1, OR2C1, TMPRSS5, NEURL1, PLA2G5, LTBR, GRM2, FRMPD3, RFESD, ASIC2, GPA33, SPHK2, LGR4, RELA

Set: SBC5
